CD86 (Homo sapiens): relations recorded in MSigDB transcription factor motif sets

CD86 has its expression controlled by CEBPA; ESRRA; ETS2; POU2F1; REL; RELA.